Organism: Homo sapiens
Source: miEAA, NPInter precursor

microRNAs (2):
hsa-mir-122, hsa-mir-32

microRNA set: NONHSAG030371
